short tibia
Mus musculus, Mouse Genome Informatics, Mammalian Phenotype annotations of single-gene genotypes

reduced length of the medial and larger bone of the lower leg

Identifier: MP:0002764
Synonyms: decreased tibia length
Parent terms: is a abnormal tibia morphology; is a decreased length of long bones

Genes whose perturbation gives this phenotype (277):
- Inpp4b: Inpp4b<tm1.1Jva>/Inpp4b<tm1.1Jva> PMID:21982707
- Slc22a17: Slc22a17<em1(IMPC)H>/Slc22a17<+>
- Trex1 (three prime repair exonuclease 1): Trex1<em1(IMPC)Ccpcz>/Trex1<em1(IMPC)Ccpcz>
- Slc29a1: Slc29a1<tm2b(NCOM)Mfgc>/Slc29a1<tm2b(NCOM)Mfgc>
- Brd4: Brd4<tm1b(EUCOMM)Wtsi>/Brd4<+>
- Comp: Comp<tm1Mbri>/Comp<tm1Mbri> PMID:17588960; Comp<tm1Mbri>/Comp<+> PMID:17588960; Comp<tm2.1Mbri>/Comp<tm2.1Mbri> PMID:22006726
- Capn10: Capn10<tm1b(EUCOMM)Wtsi>/Capn10<tm1b(EUCOMM)Wtsi>
- Rasal3: Rasal3<tm1b(EUCOMM)Hmgu>/Rasal3<tm1b(EUCOMM)Hmgu>
- Itga10: Itga10<tm1Ref>/Itga10<tm1Ref> PMID:15713743
- Pals2: Pals2<em1(IMPC)Rbrc>/Pals2<em1(IMPC)Rbrc>
- Acan: Acan<m1Btlr>/Acan<+> PMID:33905568; Acan<m2Btlr>/Acan<m2Btlr> PMID:33905568; Acan<m2Btlr>/Acan<+> PMID:33905568
- Akap11: Akap11<tm1.2Jsco>/Akap11<tm1.2Jsco> PMID:27402760
- Setd2: Setd2<tm1b(NCOM)Mfgc>/Setd2<tm1b(NCOM)Mfgc>
- Setd3: Setd3<tm1.1(NCOM)Mfgc>/Setd3<tm1.1(NCOM)Mfgc>
- Ecrg4: Ecrg4<tm1b(EUCOMM)Hmgu>/Ecrg4<tm1b(EUCOMM)Hmgu>
- Acadm: Acadm<tm1b(EUCOMM)Hmgu>/Acadm<tm1b(EUCOMM)Hmgu>
- Spry4 (sprouty RTK signaling antagonist 4): Spry4<tm1b(KOMP)Mbp>/Spry4<tm1b(KOMP)Mbp>
- Pgap4: Pgap4<em1Osbir>/Pgap4<em1Osbir> PMID:35151686
- Gdf5: Gdf5<brp>/Gdf5<brp> PMID:908358; Gdf5<bp>/Gdf5<bp>; Gdf5<bp-H>/Gdf5<bp-H> PMID:5949834
- Sptbn2: Sptbn2<tm1b(EUCOMM)Hmgu>/Sptbn2<tm1b(EUCOMM)Hmgu>
- Mir140: Mir140<tm1.1Tkob>/Mir140<tm1.1Tkob> PMID:21576357
- Fbn1: Fbn1<tm3.2Lysa>/Fbn1<tm3.2Lysa> PMID:22242013
- Ing4 (inhibitor of growth family, member 4): Ing4<em1(IMPC)Tcp>/Ing4<em1(IMPC)Tcp>
- Arap1: Arap1<tm1b(EUCOMM)Wtsi>/Arap1<tm1b(EUCOMM)Wtsi>
- Dbndd2: Dbndd2<tm1b(EUCOMM)Wtsi>/Dbndd2<tm1b(EUCOMM)Wtsi>
- Slc10a7: Slc10a7<tm1a(EUCOMM)Hmgu>/Slc10a7<tm1a(EUCOMM)Hmgu> PMID:30082715
- Dbf: Dbf/Dbf<+> PMID:9758139
- Amt (aminomethyltransferase): Amt<em1(IMPC)Tcp>/Amt<+>
- Tbx4: Tbx4<tm1.1Kng>/Tbx4<tm1.1Kng> PMID:18579682; Tbx4<tm1.1Kng>/Tbx4<+> PMID:18579682
- Septin5 (septin 5): Septin5<tm1b(EUCOMM)Hmgu>/Septin5<+>
- Golph3: Golph3<em1(IMPC)Tcp>/Golph3<em1(IMPC)Tcp>
- Fmnl2: Fmnl2<em2(IMPC)Tcp>/Fmnl2<em2(IMPC)Tcp>
- Gli2: Gli2<tm1Alj>/Gli2<tm1Alj> PMID:9006072
- Vps33a: Vps33a<em2(IMPC)Tcp>/Vps33a<+>
- Aplp2: Aplp2<tm2b(EUCOMM)Hmgu>/Aplp2<tm2b(EUCOMM)Hmgu>
- Spred2: Spred2<Gt(XB228)Byg>/Spred2<Gt(XB228)Byg> PMID:15946934
- Aak1: Aak1<tm1b(EUCOMM)Hmgu>/Aak1<tm1b(EUCOMM)Hmgu>
- Epg5: Epg5<em1(IMPC)H>/Epg5<em1(IMPC)H>
- Ube2g1 (ubiquitin-conjugating enzyme E2G 1): Ube2g1<tm1b(EUCOMM)Hmgu>/Ube2g1<tm1b(EUCOMM)Hmgu>
- Fgfr1: Fgfr1<tm1Jrt>/Fgfr1<tm2Jrt> PMID:9694798
- Esr1: Esr1<tm1Ksk>/Esr1<tm1Ksk> PMID:10558910
- Pou2af3: Pou2af3<tm1b(NCOM)Mfgc>/Pou2af3<tm1b(NCOM)Mfgc>
- Xrcc5: Xrcc5<em1(IMPC)Ccpcz>/Xrcc5<em1(IMPC)Ccpcz>
- Zbtb16: Zbtb16<lu>/Zbtb16<lu>; Zbtb16<lu-Sfd>/Zbtb16<lu-Sfd> PMID:6067640
- Fam20b: Fam20b<m1Btlr>/Fam20b<m1Btlr> PMID:33905568
- Phf20l1: Phf20l1<em1(IMPC)Tcp>/Phf20l1<em1(IMPC)Tcp>
- Ttc28: Ttc28<tm1b(EUCOMM)Hmgu>/Ttc28<tm1b(EUCOMM)Hmgu>
- Fam20a: Fam20a<tm1b(KOMP)Wtsi>/Fam20a<tm1b(KOMP)Wtsi>
- Lgmn: Lgmn<tm1b(NCOM)Mfgc>/Lgmn<tm1b(NCOM)Mfgc>
- Col2a1: Col2a1<Lpk>/Col2a1<+> PMID:22028304; Col2a1<mc13>/Col2a1<mc13> PMID:25541700; Col2a1<m1Btlr>/Col2a1<m1Btlr> PMID:33905568; 1 more
- Zfp260: Zfp260<tm1b(NCOM)Mfgc>/Zfp260<+>
- Bicdl1: Bicdl1<tm2b(EUCOMM)Wtsi>/Bicdl1<tm2b(EUCOMM)Wtsi>
- Pitx1: Pitx1<tm1Jdr>/Pitx1<tm1Jdr> PMID:10101115
- cby: cby/cby PMID:3571949
- Fndc3a: Fndc3a<em1(IMPC)Tcp>/Fndc3a<em1(IMPC)Tcp>
- Pdzd8: Pdzd8<tm1b(EUCOMM)Wtsi>/Pdzd8<tm1b(EUCOMM)Wtsi>
- Csgalnact1 (chondroitin sulfate N-acetylgalactosaminyltransferase 1): Csgalnact1<tm1.1Nari>/Csgalnact1<tm1.1Nari> PMID:21148564
- App: App<tm1b(KOMP)Wtsi>/App<+>
- Ube3c: Ube3c<tm1b(EUCOMM)Hmgu>/Ube3c<tm1b(EUCOMM)Hmgu>
- Icos: Icos<tm2b(EUCOMM)Wtsi>/Icos<tm2b(EUCOMM)Wtsi>
- Fmn1: Fmn1<ld-Lsk>/Fmn1<ld-Lsk> PMID:17554679
- Colec10 (collectin sub-family member 10): Colec10<em2(IMPC)Tcp>/Colec10<em2(IMPC)Tcp>
- Gpc6 (glypican 6): Gpc6<tm1Lex>/Gpc6<tm1Lex> PMID:28696225
- Rai2: Rai2<em1(IMPC)Bay>/Rai2<em1(IMPC)Bay>
- Thra: Thra<tm2Jas>/Thra<tm2Jas> PMID:17327419; Thra<tm1Syc>/Thra<+> PMID:16051666; Thra<tm1b(EUCOMM)Wtsi>/Thra<+>
- Ppib: Ppib<Gt(RST139)Byg>/Ppib<Gt(RST139)Byg> PMID:24968150
- Kbtbd8 (kelch repeat and BTB (POZ) domain containing 8): Kbtbd8<em1(IMPC)Tcp>/Kbtbd8<em1(IMPC)Tcp>
- Bscl2: Bscl2<tm1b(EUCOMM)Hmgu>/Bscl2<tm1b(EUCOMM)Hmgu>
- Chpf: Chpf<tm1.2Hwat>/Chpf<tm1.2Hwat> PMID:22952769; Chpf<tm1b(EUCOMM)Hmgu>/Chpf<tm1b(EUCOMM)Hmgu>
- Chst12: Chst12<m1Btlr>/Chst12<m1Btlr> PMID:33905568
- Hgsnat: Hgsnat<em4(IMPC)Tcp>/Hgsnat<em4(IMPC)Tcp>
- Pappa: Pappa<m1Btlr>/Pappa<m1Btlr> PMID:33905568
- Rpl38: Rpl38<Ts>/Rpl38<+>
- Lepr: Lepr<m8Btlr>/Lepr<m8Btlr>
- Syngr3: Syngr3<em1(IMPC)Bay>/Syngr3<em1(IMPC)Bay>
- Fbxo11: Fbxo11<tm2b(EUCOMM)Wtsi>/Fbxo11<+>
- Lbx1: Lbx1<em1Mwil>/Lbx1<em1Mwil> PMID:34906895
- Mbd5: Mbd5<tm1b(EUCOMM)Wtsi>/Mbd5<+>
- Tanc2: Tanc2<em1(IMPC)Hmgu>/Tanc2<em1(IMPC)Hmgu>
- Bbs5: Bbs5<tm1b(EUCOMM)Wtsi>/Bbs5<tm1b(EUCOMM)Wtsi>
- Prodh (proline dehydrogenase): Prodh<tm1b(KOMP)Wtsi>/Prodh<tm1b(KOMP)Wtsi>
- Vkorc1: Vkorc1<tm1.1Jobg>/Vkorc1<tm1.1Jobg> PMID:19492146
- Arid5b: Arid5b<tm1Whit>/Arid5b<tm1Whit> PMID:24276541
- Zfp831: Zfp831<tm1b(KOMP)Wtsi>/Zfp831<tm1b(KOMP)Wtsi>
- Xylt1: Xylt1<m1Btlr>/Xylt1<m1Btlr> PMID:33905568; Xylt1<m2Btlr>/Xylt1<m2Btlr> PMID:33905568
- Emsy: Emsy<em1(IMPC)Ccpcz>/Emsy<+>
- Nppc: Nppc<lbab>/Nppc<lbab>
- Tmem256: Tmem256<tm1.1(KOMP)Vlcg>/Tmem256<tm1.1(KOMP)Vlcg>
- Ftl1: Ftl1<em1(IMPC)Rbrc>/Ftl1<em1(IMPC)Rbrc>
- Spata6: Spata6<tm1b(KOMP)Wtsi>/Spata6<tm1b(KOMP)Wtsi>
- Dh: Dh/Dh<+>; Dh/Dh<+> PMID:10590396
- Mir129-2: Mir129-2<em1(IMPC)Kmpc>/Mir129-2<em1(IMPC)Kmpc>
- Atxn7l3: Atxn7l3<tm1.1(KOMP)Wtsi>/Atxn7l3<+>
- Lnpk: Lnpk<Ul>/Lnpk<Ul> PMID:8978061
- Prdm14: Prdm14<tm1a(EUCOMM)Wtsi>/Prdm14<tm1a(EUCOMM)Wtsi>
- Ankib1: Ankib1<tm1b(EUCOMM)Hmgu>/Ankib1<tm1b(EUCOMM)Hmgu>
- Npr2: Npr2<cn>/Npr2<cn> PMID:5713631
- Wwp1: Wwp1<em1(IMPC)H>/Wwp1<em1(IMPC)H>
- Prrt2: Prrt2<tm1b(KOMP)Wtsi>/Prrt2<tm1b(KOMP)Wtsi>
- Cbfb: Cbfb<tm2Ppl>/Cbfb<tm2Ppl> PMID:12434156
- Irak2: Irak2<tm1b(EUCOMM)Wtsi>/Irak2<tm1b(EUCOMM)Wtsi>
- Sh3bp2: Sh3bp2<tm1b(KOMP)Wtsi>/Sh3bp2<tm1b(KOMP)Wtsi>
- Arid4a: Arid4a<m1Btlr>/Arid4a<m1Btlr> PMID:33905568; Arid4a<em1Btlr>/Arid4a<em1Btlr> PMID:33905568
- Slc13a5: Slc13a5<tm1b(EUCOMM)Hmgu>/Slc13a5<tm1b(EUCOMM)Hmgu>
- Cbs: Cbs<tm1Unc>/Cbs<tm1Unc> PMID:15622513
- Serpinb12: Serpinb12<tm1b(KOMP)Wtsi>/Serpinb12<tm1b(KOMP)Wtsi>
- hydro: hydro/? PMID:24227694
- Bbs9 (Bardet-Biedl syndrome 9): Bbs9<m1Btlr>/Bbs9<m1Btlr>
- Ddr2: Ddr2<tm1.1(cre/Esr1*)Rcow>/Ddr2<tm1.1(cre/Esr1*)Rcow> PMID:24993042
- Map4k5: Map4k5<tm1b(EUCOMM)Hmgu>/Map4k5<tm1b(EUCOMM)Hmgu>
- B3gat3: B3gat3<m1Btlr>/B3gat3<m1Btlr> PMID:33905568; B3gat3<m2Btlr>/B3gat3<m2Btlr> PMID:33905568
- Tmem63b: Tmem63b<tm1b(EUCOMM)Wtsi>/Tmem63b<+>
- Col9a2: Col9a2<tm1b(EUCOMM)Wtsi>/Col9a2<tm1b(EUCOMM)Wtsi>
- Ube4a: Ube4a<em1(IMPC)Tcp>/Ube4a<em1(IMPC)Tcp>
- Slc7a8: Slc7a8<tm2b(EUCOMM)Hmgu>/Slc7a8<+>
- Ubr7: Ubr7<em1(IMPC)Tcp>/Ubr7<em1(IMPC)Tcp>
- Fgf18: Fgf18<tm1Sjt>/Fgf18<tm1Sjt> PMID:11937494
- Slc30a4: Slc30a4<em1(IMPC)Tcp>/Slc30a4<em1(IMPC)Tcp>
- Mxra7: Mxra7<tm1b(EUCOMM)Wtsi>/Mxra7<tm1b(EUCOMM)Wtsi>
- Ywhaz: Ywhaz<tm1b(EUCOMM)Hmgu>/Ywhaz<+>
- Glyr1: Glyr1<em1(IMPC)Tcp>/Glyr1<em1(IMPC)Tcp>
- Ift172: Ift172<avc1>/Ift172<avc1> PMID:21653639
- Adgrv1: Adgrv1<tm1.1(KOMP)Vlcg>/Adgrv1<tm1.1(KOMP)Vlcg>
- Pacs2: Pacs2<tm1a(EUCOMM)Hmgu>/Pacs2<tm1a(EUCOMM)Hmgu>
- Egr1 (early growth response 1): Egr1<tm1b(NCOM)Mfgc>/Egr1<+>
- Ankrd27 (ankyrin repeat domain 27): Ankrd27<tm1b(EUCOMM)Hmgu>/Ankrd27<tm1b(EUCOMM)Hmgu>
- Chd2: Chd2<tm1b(EUCOMM)Hmgu>/Chd2<tm1b(EUCOMM)Hmgu>
- Nfxl1: Nfxl1<tm1a(EUCOMM)Wtsi>/Nfxl1<tm1a(EUCOMM)Wtsi>
- Hells: Hells<tm1Rarc>/Hells<tm1Rarc> PMID:15105378
- Mmp9: Mmp9<tm1Tvu>/Mmp9<tm1Tvu> PMID:9590175; Mmp9<tm1b(EUCOMM)Wtsi>/Mmp9<tm1b(EUCOMM)Wtsi>
- Prpsap2: Prpsap2<tm1a(EUCOMM)Wtsi>/Prpsap2<tm1a(EUCOMM)Wtsi>
- Duox2: Duox2<m1Btlr>/Duox2<m1Btlr> PMID:33905568; Duox2<em1Btlr>/Duox2<em1Btlr> PMID:33905568
- Dnase1l2: Dnase1l2<tm1(KOMP)Wtsi>/Dnase1l2<tm1(KOMP)Wtsi>; Dnase1l2<tm1.1(KOMP)Wtsi>/Dnase1l2<tm1.1(KOMP)Wtsi>
- Gnl1: Gnl1<em1(IMPC)Tcp>/Gnl1<em1(IMPC)Tcp>
- Pepd: Pepd<tm1b(KOMP)Wtsi>/Pepd<tm1b(KOMP)Wtsi>
- Pdlim4: Pdlim4<em1(IMPC)Ics>/Pdlim4<em1(IMPC)Ics>
- Sgsh (N-sulfoglucosamine sulfohydrolase (sulfamidase)): Sgsh<em3(IMPC)Tcp>/Sgsh<em3(IMPC)Tcp>
- Alx4: Alx4<M1Yzcm>/Alx4<M1Yzcm> PMID:23979902
- Gal3st1: Gal3st1<em1(IMPC)Rbrc>/Gal3st1<em1(IMPC)Rbrc>
- Il31: Il31<tm1b(EUCOMM)Wtsi>/Il31<tm1b(EUCOMM)Wtsi>
- Chsy1: Chsy1<em1Btlr>/Chsy1<em1Btlr> PMID:33905568
- Rcn1: Rcn1<tm1b(EUCOMM)Hmgu>/Rcn1<tm1b(EUCOMM)Hmgu>
- Ror2: Ror2<tm1Gdy>/Ror2<tm1Gdy> PMID:10700181
- Nras: Nras<tm1b(EUCOMM)Hmgu>/Nras<+>
- Nacc1: Nacc1<em1(IMPC)Hmgu>/Nacc1<em1(IMPC)Hmgu>
- Tmem86a: Tmem86a<tm1b(KOMP)Mbp>/Tmem86a<tm1b(KOMP)Mbp>
- Anxa13: Anxa13<em1(IMPC)Kmpc>/Anxa13<em1(IMPC)Kmpc>
- Nabp2 (nucleic acid binding protein 2): Nabp2<tm1.2Kkha>/Nabp2<tm1.2Kkha> PMID:23408915
- Raly: Raly<em2(IMPC)Tcp>/Raly<em2(IMPC)Tcp>
- Mir92-1: Mir92-1<tm1.1Sdim>/Mir92-1<tm1.1Sdim> PMID:24979655
- Rgsc216: Rgsc216/Rgsc216<+>
- Bpnt2 (3'(2'), 5'-bisphosphate nucleotidase 2): Bpnt2<tm1.2Aros>/Bpnt2<tm1.2Aros> PMID:30865697
- Iqce: Iqce<tm1b(EUCOMM)Hmgu>/Iqce<tm1b(EUCOMM)Hmgu>
- Zscan10: Zscan10<Gt(285B6)1.1Cmhd>/Zscan10<Gt(285B6)1.1Cmhd> PMID:25111779
- Kl: Kl<em1Btlr>/Kl<em1Btlr> PMID:33905568
- Mas1: Mas1<tm1.1(KOMP)Vlcg>/Mas1<tm1.1(KOMP)Vlcg>
- Bach2: Bach2<tm1b(EUCOMM)Wtsi>/Bach2<tm1b(EUCOMM)Wtsi>
- Plag1: Plag1<em1(IMPC)Hmgu>/Plag1<em1(IMPC)Hmgu>
- Lbr: Lbr<em1(IMPC)Tcp>/Lbr<em1(IMPC)Tcp>
- Pole4: Pole4<tm1(KOMP)Vlcg>/Pole4<tm1(KOMP)Vlcg> PMID:29754823
- Slc39a14: Slc39a14<tm1Thir>/Slc39a14<tm1Thir> PMID:21445361
- Dcaf5: Dcaf5<em1(IMPC)Ccpcz>/Dcaf5<em1(IMPC)Ccpcz>
- Mex3c: Mex3c<Gt(DD0642)Wtsi>/Mex3c<Gt(DD0642)Wtsi> PMID:22357625
- Phospho1: Phospho1<m1Jlm>/Phospho1<m1Jlm> PMID:20684022
- Tg: Tg<m3Btlr>/Tg<m3Btlr>
- Evc: Evc<tm1Jago>/Evc<tm1Jago> PMID:17660199
- Ccdc33 (coiled-coil domain containing 33): Ccdc33<tm1.1(KOMP)Vlcg>/Ccdc33<tm1.1(KOMP)Vlcg>
- Gpr108 (G protein-coupled receptor 108): Gpr108<tm1b(EUCOMM)Hmgu>/Gpr108<tm1b(EUCOMM)Hmgu>
- Lmna: Lmna<tm1b(EUCOMM)Wtsi>/Lmna<+>
- Cemip: Cemip<tm1.1Okda>/Cemip<tm1.1Okda> PMID:28284715
- Ebf2 (early B cell factor 2): Ebf2<tm1.1Ggc>/Ebf2<tm1.1Ggc> PMID:16326388
- Nubp2: Nubp2<tm1b(EUCOMM)Hmgu>/Nubp2<+>
- Rnf43: Rnf43<em1(IMPC)Tcp>/Rnf43<em1(IMPC)Tcp>
- Lrrk1: Lrrk1<tm1.1Smo>/Lrrk1<tm1.1Smo> PMID:23526378; Lrrk1<tm1b(KOMP)Wtsi>/Lrrk1<tm1b(KOMP)Wtsi>; Lrrk1<m1Btlr>/Lrrk1<m1Btlr> PMID:33905568; 1 more
- Tox2: Tox2<em1(IMPC)H>/Tox2<em1(IMPC)H>
- Prrx1: Prrx1<tm1Tex>/Prrx1<tm1Tex> PMID:7758948
- Marchf6: Marchf6<tm1b(EUCOMM)Hmgu>/Marchf6<tm1b(EUCOMM)Hmgu>
- Ctsk: Ctsk<tm1b(EUCOMM)Hmgu>/Ctsk<tm1b(EUCOMM)Hmgu>
- Myc: Myc<em1(IMPC)Kmpc>/Myc<+>
- Med25: Med25<tm1b(KOMP)Wtsi>/Med25<+>
- Elapor1: Elapor1<tm1b(EUCOMM)Hmgu>/Elapor1<+>
- Matn3: Matn3<tm1Mbri>/Matn3<tm1Mbri> PMID:17517694
- Ube2j2: Ube2j2<em1(IMPC)Rbrc>/Ube2j2<em1(IMPC)Rbrc>
- Itm2c (integral membrane protein 2C): Itm2c<em2(IMPC)Tcp>/Itm2c<em2(IMPC)Tcp>
- Laptm4a: Laptm4a<tm1b(EUCOMM)Hmgu>/Laptm4a<tm1b(EUCOMM)Hmgu>
- Arih1 (ariadne RBR E3 ubiquitin protein ligase 1): Arih1<em1(IMPC)Tcp>/Arih1<+>
- 4933430I17Rik: 4933430I17Rik<tm1b(EUCOMM)Wtsi>/4933430I17Rik<tm1b(EUCOMM)Wtsi>
- Notch2: Notch2<tm1.1Hhtg>/Notch2<+> PMID:28856714
- Vgf: Vgf<em1(IMPC)H>/Vgf<em1(IMPC)H>
- Tent5a: Tent5a<em1(IMPC)Ccpcz>/Tent5a<em1(IMPC)Ccpcz>
- Lep: Lep<tm1b(EUCOMM)Hmgu>/Lep<tm1b(EUCOMM)Hmgu>
- Ptp4a1 (protein tyrosine phosphatase 4a1): Ptp4a1<em2(IMPC)Tcp>/Ptp4a1<em2(IMPC)Tcp>
- Mamld1: Mamld1<tm1.1(NCOM)Mfgc>/Y; Mamld1<tm1.1(NCOM)Mfgc>/Mamld1<tm1.1(NCOM)Mfgc>
- Rcan2: Rcan2<tm1Ypt>/Rcan2<tm1Ypt> PMID:21298050
- Pcdh18: Pcdh18<tm1.1(KOMP)Vlcg>/Pcdh18<tm1.1(KOMP)Vlcg>
- Aqp9: Aqp9<tm1b(KOMP)Wtsi>/Aqp9<tm1b(KOMP)Wtsi>
- Atg4b: Atg4b<tm1b(EUCOMM)Hmgu>/Atg4b<tm1b(EUCOMM)Hmgu>
- Gy: Gy/Y PMID:15029877
- Hmmr: Hmmr<tm1b(EUCOMM)Hmgu>/Hmmr<tm1b(EUCOMM)Hmgu>
- Atg13: Atg13<tm2b(EUCOMM)Hmgu>/Atg13<+>
- Nek1: Nek1<em1(IMPC)Bay>/Nek1<em1(IMPC)Bay>
- Fgfr3: Fgfr3<tm2Wei>/Fgfr3<+> PMID:10200283; Fgfr3<tm4.1Cxd>/Fgfr3<+> PMID:10861287; Fgfr3<tm1Llm>/Fgfr3<+> PMID:23200862; 1 more
- Wnt10a: Wnt10a<tm1.1(KOMP)Vlcg>/Wnt10a<tm1.1(KOMP)Vlcg>
- Atp6v0d1: Atp6v0d1<tm1b(EUCOMM)Hmgu>/Atp6v0d1<+>
- Chst11: Chst11<m1Btlr>/Chst11<m1Btlr> PMID:33905568
- Scube2 (signal peptide, CUB domain, EGF-like 2): Scube2<tm1.1Rbya>/Scube2<tm1.1Rbya> PMID:25639508
- Rbfox1: Rbfox1<tm1b(KOMP)Wtsi>/Rbfox1<+>
- Irs1: Irs1<tm1Tka>/Irs1<tm1Tka> PMID:10749573
- Cstb: Cstb<tm1b(EUCOMM)Wtsi>/Cstb<tm1b(EUCOMM)Wtsi>
- G2e3 (G2/M-phase specific E3 ubiquitin ligase): G2e3<em1(IMPC)Tcp>/G2e3<em1(IMPC)Tcp>
- Pbxip1: Pbxip1<em1Smoc>/Pbxip1<em1Smoc> PMID:30659184
- Tba: Tba/Tba<+>
- Msx2: Msx2<tm1Rilm>/Msx2<tm1Rilm> PMID:10742104
- Bmp6: Bmp6<em1(IMPC)Ccpcz>/Bmp6<em1(IMPC)Ccpcz>
- Uxs1 (UDP-glucuronate decarboxylase 1): Uxs1<m1Btlr>/Uxs1<m1Btlr> PMID:14775691
- Aktip: Aktip<tm1a(EUCOMM)Hmgu>/Aktip<tm1a(EUCOMM)Hmgu> PMID:29635765
- Rabgap1: Rabgap1<tm1b(EUCOMM)Hmgu>/Rabgap1<tm1b(EUCOMM)Hmgu>
- Pthlh: Pthlh<tm1Hmk>/Pthlh<tm1Hmk> PMID:11994406
- Adamts17 (ADAM metallopeptidase with thrombospondin type 1 motif 17): Adamts17<tm1.2Taks>/Adamts17<tm1.2Taks> PMID:31201465
- Echs1: Echs1<em1(IMPC)Hmgu>/Echs1<+>
- Ggt1: Ggt1<dwg>/Ggt1<dwg> PMID:19760322
- Phex: Phex<Hyp-2J>/Y PMID:15029877; Phex<Hyp-Duk>/Y PMID:15029877; Phex<Hyp>/Y PMID:15029877; 2 more
- Ptp4a2: Ptp4a2<em1(IMPC)Tcp>/Ptp4a2<em1(IMPC)Tcp>
- Adnp2: Adnp2<em3(IMPC)Tcp>/Adnp2<em3(IMPC)Tcp>
- Mosmo: Mosmo<em1Rroh>/Mosmo<em1Rroh> PMID:34486668
- Cyp27b1: Cyp27b1<tm1b(EUCOMM)Hmgu>/Cyp27b1<tm1b(EUCOMM)Hmgu>
- Rspo2: Rspo2<ftls>/Rspo2<ftls> PMID:12782276
- Dym: Dym<Gt(GTR1.3)1Rul>/Dym<Gt(GTR1.3)1Rul> PMID:18852472; Dym<em1(IMPC)Tcp>/Dym<em1(IMPC)Tcp>
- Ppm1a: Ppm1a<tm1b(EUCOMM)Hmgu>/Ppm1a<tm1b(EUCOMM)Hmgu>
- Tmprss6: Tmprss6<tm1b(EUCOMM)Wtsi>/Tmprss6<tm1b(EUCOMM)Wtsi>
- Ahsg: Ahsg<tm1.1(KOMP)Vlcg>/Ahsg<tm1.1(KOMP)Vlcg>
- Flnb: Flnb<Gt(BGB085)Byg>/Flnb<Gt(BGB085)Byg> PMID:17360453
- Tnfsf11: Tnfsf11<tm1Ywc>/Tnfsf11<tm1Ywc> PMID:10984520
- Nxn (nucleoredoxin): Nxn<tm1b(EUCOMM)Wtsi>/Nxn<+>
- Fblim1: Fblim1<em5(IMPC)Tcp>/Fblim1<em5(IMPC)Tcp>
- Epdr1: Epdr1<tm1b(NCOM)Mfgc>/Epdr1<tm1b(NCOM)Mfgc>
- Foxd2: Foxd2<em1(IMPC)Hmgu>/Foxd2<em1(IMPC)Hmgu>
- Pkdcc: Pkdcc<tm1Belo>/Pkdcc<tm1Belo> PMID:21553379; Pkdcc<tm1.2Azun>/Pkdcc<tm1.2Azun> PMID:23792766
- Sh3pxd2b: Sh3pxd2b<tm1.1Arte>/Sh3pxd2b<tm1.1Arte> PMID:27711054
- Ubap2l: Ubap2l<em1(IMPC)Bay>/Ubap2l<+>
- Gzf1: Gzf1<em1(IMPC)Tcp>/Gzf1<em1(IMPC)Tcp>
- Smoc1: Smoc1<tm1b(EUCOMM)Wtsi>/Smoc1<tm1b(EUCOMM)Wtsi>
- Kpna6: Kpna6<m1Btlr>/Kpna6<m1Btlr> PMID:33905568; Kpna6<em1Btlr>/Kpna6<em1Btlr> PMID:33905568
- Ihh: Ihh<tm1Amc>/Ihh<tm1Amc> PMID:11748145
- Evc2: Evc2<tm1.1Vlrp>/Evc2<tm1.1Vlrp> PMID:23026747; Evc2<tm1.1Mis>/Evc2<tm1.1Mis> PMID:26219237
- Neurod2: Neurod2<em1(IMPC)Hmgu>/Neurod2<em1(IMPC)Hmgu>
- Ppp6c: Ppp6c<tm1b(EUCOMM)Hmgu>/Ppp6c<+>
- Vdr: Vdr<tm1Mbd>/Vdr<tm1Mbd> PMID:9275211; Vdr<em1(IMPC)Hmgu>/Vdr<em1(IMPC)Hmgu>
- Dnajc21: Dnajc21<tm1.1(NCOM)Mfgc>/Dnajc21<+>
- Syt17: Syt17<tm1b(KOMP)Wtsi>/Syt17<tm1b(KOMP)Wtsi>
- Ghr (growth hormone receptor): Ghr<tm1Jjk>/Ghr<tm1Jjk> PMID:10631109
- Thrb: Thrb<tm1.1Syc>/Thrb<tm1.1Syc> PMID:11069286; Thrb<tm1.1Syc>/Thrb<+> PMID:11069286; Thrb<tm1.1Syc>/Thrb<tm1.1Syc> PMID:16051666; 1 more
- Mmp13: Mmp13<em1(IMPC)Ccpcz>/Mmp13<em1(IMPC)Ccpcz>
- tch: tch/tch PMID:2040451
- Arsb: Arsb<m1Btlr>/Arsb<m1Btlr> PMID:33905568; Arsb<m1Btlr>/Arsb<m2Btlr> PMID:33905568
- Ewsr1: Ewsr1<tm1b(EUCOMM)Wtsi>/Ewsr1<+>
- Plekhm1: Plekhm1<tm1b(EUCOMM)Hmgu>/Plekhm1<tm1b(EUCOMM)Hmgu>
- Gab2: Gab2<em1(IMPC)Bay>/Gab2<em1(IMPC)Bay>
- Arl15 (ADP-ribosylation factor-like 15): Arl15<em1(IMPC)H>/Arl15<+>
- Ube2j1: Ube2j1<tm1.1(NCOM)Mfgc>/Ube2j1<tm1.1(NCOM)Mfgc>
- Pgam5: Pgam5<tm1b(EUCOMM)Wtsi>/Pgam5<tm1b(EUCOMM)Wtsi>
- Iqgap1: Iqgap1<tm1b(EUCOMM)Wtsi>/Iqgap1<tm1b(EUCOMM)Wtsi>
- Elovl5: Elovl5<em1(IMPC)Tcp>/Elovl5<em1(IMPC)Tcp>
- Kcnip3: Kcnip3<tm2b(EUCOMM)Hmgu>/Kcnip3<tm2b(EUCOMM)Hmgu>
- Fbxl22: Fbxl22<tm1.1(KOMP)Vlcg>/Fbxl22<tm1.1(KOMP)Vlcg>
- Pappa2: Pappa2<tm1.1Jkcs>/Pappa2<tm1.1Jkcs> PMID:23457539
- Postn: Postn<tm1Sjc>/Postn<tm1Sjc> PMID:16314533
- Fgf9: Fgf9<Eks>/Fgf9<Eks> PMID:12140681
- Prkg2: Prkg2<tm1Pfe>/Prkg2<tm1Pfe> PMID:8953039
- Prdm4: Prdm4<tm1b(EUCOMM)Hmgu>/Prdm4<tm1b(EUCOMM)Hmgu>
- Pkia: Pkia<tm1b(EUCOMM)Hmgu>/Pkia<tm1b(EUCOMM)Hmgu>
- Cd44: Cd44<tm1Hbg>/Cd44<tm1Hbg> PMID:15619667
- Egr2: Egr2<tm1Pch>/Egr2<tm1Pch> PMID:8565822
- Gli3 (GLI-Kruppel family member GLI3): Gli3<Xt-J>/Gli3<Xt-J> PMID:9006072; Gli3<Pdn>/Gli3<Pdn> PMID:7202526; Gli3<tm1Urt>/Gli3<tm1Urt> PMID:23644062; 1 more
- Ypel3: Ypel3<tm1.1(KOMP)Vlcg>/Ypel3<tm1.1(KOMP)Vlcg>
- Igfbp3 (insulin-like growth factor binding protein 3): Igfbp3<tm1b(KOMP)Wtsi>/Igfbp3<tm1b(KOMP)Wtsi>
- Chsy3: Chsy3<m1Btlr>/Chsy3<m1Btlr> PMID:33905568; Chsy3<em1Btlr>/Chsy3<em1Btlr> PMID:33905568
